# renal agenesis

Organism: Xenopus laevis
Source: Alliance of Genome Resources disease annotations
Evidence codes: IEA electronic annotation

A renal disease that is characterized by the failure of one or both kidneys to develop.

Associated genes (8):
- greb1l.S (GREB1 like retinoic acid receptor coactivator S homeolog): implicated via orthology, IEA based on GREB1L (Hsa)
- gfra1.S (GDNF family receptor alpha 1 S homeolog): implicated via orthology, IEA based on GFRA1 (Hsa)
- greb1l.L (GREB1 like retinoic acid receptor coactivator L homeolog): implicated via orthology, IEA based on GREB1L (Hsa)
- itga8.S (integrin subunit alpha 8 S homeolog): implicated via orthology, IEA based on ITGA8 (Hsa)
- gfra1.L (GDNF family receptor alpha 1 L homeolog): implicated via orthology, IEA based on GFRA1 (Hsa)
- fgf20.S (fibroblast growth factor 20 S homeolog): implicated via orthology, IEA based on FGF20 (Hsa)
- fgf20.L (fibroblast growth factor 20 L homeolog): implicated via orthology, IEA based on FGF20 (Hsa)
- itga8.L (integrin subunit alpha 8 L homeolog): implicated via orthology, IEA based on ITGA8 (Hsa)

Identifier: DOID:14766
Synonyms: bilateral renal agenesis; hereditary renal agenesis; Hereditary Renal Aplasia; hereditary urogenital adysplasia; HRA; RENAL ADYSPLASIA
Parent terms: is a kidney disease; is a Urogenital Abnormalities
